Organism: Mus musculus
Source: Mouse Genome Informatics, Mammalian Phenotype annotations of single-gene genotypes

Genes whose perturbation gives this phenotype (28):
- Adcy1 (adenylate cyclase 1): Adcy1<tm1.1Ito>/Adcy1<tm1.1Ito> PMID:18524897
- Agtpbp1 (ATP/GTP binding protein 1): Agtpbp1<pcd>/Agtpbp1<pcd> PMID:1061118; Agtpbp1<pcd-3J>/Agtpbp1<pcd-3J> PMID:11884758
- Agtr1a (angiotensin II receptor, type 1a): Agtr1a<tm1Unc>/Agtr1a<tm1Unc> PMID:11384784
- Agtr2 (angiotensin II receptor, type 2): Agtr2<tm1Tin>/Y PMID:11384784
- Apaf1 (apoptotic peptidase activating factor 1): Apaf1<tm1Mak>/Apaf1<tm1Mak> PMID:9753321
- Arx (aristaless related homeobox): Arx<tm1Kki>/Y PMID:12379852
- Atrn (attractin): Atrn<mg-6J>/Atrn<mg-6J> PMID:11444801
- Cacng2 (calcium channel, voltage-dependent, gamma subunit 2): Cacng2<stg>/Cacng2<stg> PMID:22609941
- Cd40lg (CD40 ligand): Cd40lg<tm1Imx>/Y PMID:15885854
- Cep55 (centrosomal protein 55): Cep55<em1.1Hyli>/Cep55<em1.1Hyli> PMID:33475699
- Dyrk1a (dual-specificity tyrosine phosphorylation regulated kinase 1a): Dyrk1a<tm1Mla>/Dyrk1a<+> PMID:22293606
- Fezf2 (Fez family zinc finger 2): Fezf2<tm1Hibi>/Fezf2<tm1Hibi> PMID:15188439
- Fkbp8 (FK506 binding protein 8): Fkbp8<tm1Kei>/Fkbp8<tm1Kei> PMID:18459960
- Gli3 (GLI-Kruppel family member GLI3): Gli3<Pdn>/Gli3<Pdn> PMID:8026071
- Grn (granulin): Grn<tm1.1Hiok>/Grn<+> PMID:34130995
- Htt (huntingtin): Htt<tm7Mem>/Htt<tm7Mem> PMID:9398841; Htt<tm1Mem>/Htt<tm7Mem> PMID:9398841
- Ireb2 (iron responsive element binding protein 2): Ireb2<tm1Roua>/Ireb2<tm1Roua> PMID:11175792; Ireb2<tm1.1Eal>/Ireb2<tm1.1Eal> PMID:24896637
- Mapk8ip3 (mitogen-activated protein kinase 8 interacting protein 3): Mapk8ip3<tm1Plhn>/Mapk8ip3<tm1Plhn> PMID:15572149
- Mt3 (metallothionein 3): Mt3<tm1Rpa>/Mt3<tm1Rpa> PMID:14637104
- Mycbp2 (MYC binding protein 2, E3 ubiquitin protein ligase): Mycbp2<tm1.1Adia>/Mycbp2<tm1.1Adia> PMID:17901218
- Neurog2 (neurogenin 2): Neurog2<tm2Fgu>/Neurog2<tm2Fgu> PMID:10640277
- Pcdha: Pcdha<tm3Tyag>/Pcdha<tm3Tyag> PMID:19625505
- Prnp (prion protein): Prnp<tm2Lnq>/Prnp<tm2Lnq> PMID:19709627
- Slc20a2 (solute carrier family 20, member 2): Slc20a2<tm1a(EUCOMM)Wtsi>/Slc20a2<tm1a(EUCOMM)Wtsi> PMID:23934451
- Sod2 (superoxide dismutase 2, mitochondrial): Sod2<tm1Cje>/Sod2<tm1Cje> PMID:15721992
- Sox2 (SRY (sex determining region Y)-box 2): Sox2<tm2Skn>/Sox2<tm3Skn> PMID:15240551
- Tal2 (T cell acute lymphocytic leukemia 2): Tal2<tm1Thr>/Tal2<tm1Thr> PMID:11071772
- Vac14 (Vac14 homolog (S. cerevisiae)): Vac14<Gt(RRP155)Byg>/Vac14<Gt(RRP155)Byg> PMID:17956977

Further genes annotated to more specific terms (27):
- Ap3b1 (adaptor-related protein complex 3, beta 1 subunit)
- Arsg (arylsulfatase G)
- B2m (beta-2 microglobulin)
- Cd247 (CD247 antigen)
- Chrnb2 (cholinergic receptor nicotinic beta 2 subunit)
- Ctnnb1 (catenin beta 1)
- Cycs (cytochrome c, somatic)
- Disc1 (disrupted in schizophrenia 1)
- Epha4 (Eph receptor A4)
- Foxg1 (forkhead box G1)
- Hcar1 (hydrocarboxylic acid receptor 1)
- Hsd17b2 (hydroxysteroid (17-beta) dehydrogenase 2)
- Lrrc4b (leucine rich repeat containing 4B)
- Ncoa6 (nuclear receptor coactivator 6)
- Ncor1 (nuclear receptor co-repressor 1)
- Pax6 (paired box 6)
- Pdzd8 (PDZ domain containing 8)
- Shank3 (SH3 and multiple ankyrin repeat domains 3)
- Slc38a8 (solute carrier family 38, member 8)
- Svbp (small vasohibin binding protein)
- Tenm2 (teneurin transmembrane protein 2)
- Trappc9 (trafficking protein particle complex 9)
- Trim67 (tripartite motif-containing 67)
- Zdhhc13 (zinc finger, DHHC domain containing 13)
- Zfp423 (zinc finger protein 423)
- Zic3 (zinc finger protein of the cerebellum 3)
- Zic5 (zinc finger protein of the cerebellum 5)

Phenotype: abnormal thalamus morphology
any structural anomaly of the large ovoid mass of paired bodies containing mostly grey matter and forming part of the lateral wall of the third ventricle of the brain
Identifier: MP:0000832
Parent terms: is a abnormal diencephalon morphology
Child terms with annotated genes: abnormal lateral geniculate nucleus morphology (9); abnormal central medial nucleus morphology (1); abnormal medial geniculate nucleus morphology (1); abnormal thalamus neuron morphology (2); abnormal thalamus size (18); ectopic thalamus (1); disorganized thalamus (1)
